# voluntary musculoskeletal movement

Organism: Homo sapiens
Source: Gene Ontology annotations
Aspect: biological process
Evidence codes: IEA electronic annotation; IMP mutant phenotype; ISS sequence or structural similarity

The movement of an organism or part of an organism using mechanoreceptors, the nervous system, striated muscle and/or the skeletal system that can be controlled at will.

Genes annotated directly (3):
- MAP1A (microtubule associated protein 1A): involved in, ISS; IEA
- VPS35 (VPS35 retromer complex component): involved in, IEA
- VTI1A (vesicle transport through interaction with t-SNAREs 1A): involved in, IMP PMID:22958904

Identifier: GO:0050882
Parent terms: is a musculoskeletal movement
